KLHL13 (Homo sapiens): relations recorded in curated interaction databases

KLHL13 interacts with ARIH1 (BioGRID) [PMID 27565346]; AURKB (IntAct/BioGRID) [PMID 17543862, 19995937]; BHLHE23 (BioGRID) [PMID 33961781]; C1QTNF3 (BioGRID) [PMID 33961781]; COPS2 (IntAct/BioGRID) [PMID 19615732, 21145461]; COPS3 (IntAct) [PMID 21145461]; COPS4 (IntAct/BioGRID) [PMID 19615732, 21145461]; COPS5 (IntAct/BioGRID) [PMID 19615732, 21145461]; COPS6 (IntAct/BioGRID) [PMID 19615732, 21145461]; COPS7A (IntAct/BioGRID) [PMID 26496610]; COPS8 (IntAct/BioGRID) [PMID 21145461, 33961781]; CSPP1 (BioGRID) [PMID 26186194]; CUL1 (IntAct) [PMID 30190310]; CUL3 (IntAct/BioGRID) [PMID 17543862, 19295130, 19995937, 21145461, 30190310, 31515271 and 5 more]; CYLD (BioGRID) [PMID 31067453]; DCUN1D1 (IntAct/BioGRID) [PMID 21145461]; DDX39A (BioGRID) [PMID 32393512]; DISC1 (IntAct) [PMID 31413325]; ENC1 (IntAct/BioGRID) [PMID 30190310, 33961781]; ETV6 (BioGRID) [PMID 33961781]; FAM219B (BioGRID) [PMID 33961781]; FBXL17 (IntAct/BioGRID) [PMID 30190310, 33961781]; FIBIN (BioGRID) [PMID 33961781]; GIPC1 (BioGRID) [PMID 33961781]; GJA3 (BioGRID) [PMID 33961781].
KLHL13 interacts with GLS (IntAct/BioGRID) [PMID 30021884]; GNLY (BioGRID) [PMID 33961781]; GPRC5B (BioGRID) [PMID 33961781]; GPS1 (IntAct/BioGRID) [PMID 21145461, 33961781]; HEXIM1 (BioGRID) [PMID 33961781]; HEXIM2 (BioGRID) [PMID 33961781]; HSP90AA1 (BioGRID) [PMID 22939624]; HSP90AB1 (IntAct) [PMID 22939624]; IGFBP4 (BioGRID) [PMID 33961781]; IRS1 (BioGRID) [PMID 31515271]; KDM5A (BioGRID) [PMID 33961781]; KIFC3 (IntAct/BioGRID) [PMID 26496610]; KIRREL2 (BioGRID) [PMID 33961781]; KLHL12 (IntAct) [PMID 30190310]; KLHL14 (BioGRID) [PMID 33961781]; KLHL15 (BioGRID) [PMID 33961781]; KLHL2 (IntAct) [PMID 30190310]; KLHL21 (IntAct/BioGRID) [PMID 19995937, 30190310]; KLHL22 (IntAct/BioGRID) [PMID 19615732, 19995937, 21145461, 28514442, 30190310, 33961781]; KLHL24 (IntAct) [PMID 30190310]; KLHL25 (IntAct) [PMID 30190310]; KLHL26 (IntAct) [PMID 21145461, 30190310]; KLHL28 (IntAct/BioGRID) [PMID 28514442, 33961781]; KLHL9 (IntAct/BioGRID) [PMID 17543862, 19615732, 19995937, 21145461, 30190310, 31515271 and 2 more]; LURAP1L (BioGRID) [PMID 33961781].
KLHL13 interacts with LY86 (BioGRID) [PMID 33961781]; MAD2L1 (IntAct/BioGRID) [PMID 19615732]; MCFD2 (BioGRID) [PMID 33961781]; MPI (BioGRID) [PMID 33961781]; MYZAP (BioGRID) [PMID 33961781]; MZB1 (BioGRID) [PMID 33961781]; NHLRC2 (BioGRID) [PMID 31594818]; NOG (BioGRID) [PMID 33961781]; NTRK1 (BioGRID) [PMID 25921289]; NUDCD1 (IntAct) [PMID 29021621]; NUDCD3 (IntAct/BioGRID) [PMID 19615732]; NXT2 (BioGRID) [PMID 33961781]; PARD3B (BioGRID) [PMID 33961781]; PCDHGA5 (BioGRID) [PMID 33961781]; POLR2M (BioGRID) [PMID 33961781]; PPP1R16B (IntAct/BioGRID) [PMID 28514442]; PRPS1 (IntAct/BioGRID) [PMID 26496610]; RBM11 (BioGRID) [PMID 33961781]; RBX1 (BioGRID) [PMID 33504946]; SCRIB (BioGRID) [PMID 33961781]; SKP1 (IntAct) [PMID 30190310]; SOX9 (BioGRID) [PMID 33173725]; SYT3 (BioGRID) [PMID 33961781]; TFG (IntAct/BioGRID) [PMID 26496610]; TMEM171 (BioGRID) [PMID 33961781].
KLHL13 interacts with TMEM44 (BioGRID) [PMID 33961781]; TPST2 (BioGRID) [PMID 33961781]; TRIM29 (IntAct/BioGRID) [PMID 26496610]; TRIM67 (BioGRID) [PMID 36215168]; UBC (IntAct/BioGRID) [PMID 23314748, 26496610]; UBE2D1 (BioGRID) [PMID 17543862]; UBE2M (BioGRID) [PMID 28581483]; UBXN7 (IntAct/BioGRID) [PMID 18775313]; USP11 (IntAct/BioGRID) [PMID 19615732]; USP25 (BioGRID) [PMID 19615732, 28619731]; VIP (BioGRID) [PMID 33961781]; VIRMA (BioGRID) [PMID 29507755]; YBX1 (IntAct) [PMID 25497084]; ZMYM4 (IntAct/BioGRID) [PMID 19615732]; ZMYM6 (IntAct/BioGRID) [PMID 19615732]; ZNF414 (BioGRID) [PMID 33961781]; ZNF444 (BioGRID) [PMID 33961781].
KLHL13 is in a complex with CUL3 (IntAct/CORUM) [PMID 14681455, 17543862, 24959344, 29249570, 35580799]; KLHL9 (CORUM) [PMID 17543862]; RBX1 (IntAct/CORUM) [PMID 14681455, 17543862, 24959344, 29249570, 35580799].